microRNA set: folic acid catabolic process (GO:0046657)
Species: Homo sapiens
Database: miEAA, GO Annotations indirect mature

microRNAs (43):
hsa-let-7a-5p, hsa-let-7b-5p, hsa-let-7c-5p, hsa-let-7d-5p, hsa-let-7e-5p, hsa-let-7f-5p, hsa-let-7g-5p, hsa-let-7i-5p, hsa-miR-1-3p, hsa-miR-190a-5p, hsa-miR-190b-5p, hsa-miR-193b-3p, hsa-miR-202-3p, hsa-miR-203a-3p, hsa-miR-21-5p, hsa-miR-26b-5p, hsa-miR-3190-5p, hsa-miR-340-3p, hsa-miR-379-3p, hsa-miR-380-3p, hsa-miR-3926, hsa-miR-411-3p, hsa-miR-4307, hsa-miR-4458, hsa-miR-4495,
hsa-miR-4500, hsa-miR-4517, hsa-miR-4684-5p, hsa-miR-4760-5p, hsa-miR-4786-5p, hsa-miR-515-5p, hsa-miR-519e-5p, hsa-miR-548ao-5p, hsa-miR-548ax, hsa-miR-548s, hsa-miR-5583-3p, hsa-miR-5585-5p, hsa-miR-629-3p, hsa-miR-6792-5p, hsa-miR-6827-3p, hsa-miR-8061, hsa-miR-889-3p, hsa-miR-98-5p
